Organism: Candida albicans SC5314
Source: Gene Ontology annotations
Aspect: molecular function
Evidence codes: IEA electronic annotation; IMP mutant phenotype; ISS sequence or structural similarity

Genes annotated directly (1):
- RIM13 (Rim13p): enables, IMP PMID:15189995; IEA; ISS PMID:12819929

GO term: calcium-dependent cysteine-type endopeptidase activity
Catalysis of the hydrolysis of nonterminal peptide bonds in a polypeptide chain by a mechanism using a cysteine residue at the enzyme active center, and requiring the presence of calcium.
Identifier: GO:0004198
Parent terms: is a cysteine-type endopeptidase activity
